Organism: Homo sapiens
Source: Enrichr library Orphanet Augmented 2021
Set type: genes associated with a disease
Resource: http://www.orphadata.org/

Genes (101):
ACAP1 AIF1 AKNA ALOX5AP AOAH APOBR ARHGAP25 ARHGAP30 ARHGAP9 BIN2 C11orf21 C16orf54 C1orf162 CCDC88B CCR2 CD2 CD244 CD247 CD300A CD37 CD3E CD48 CD52 CD53 CD84
CEACAM21 CORO1A CST7 CTSW CYTH4 CYTIP DOK2 DPEP2 EVI2B FERMT3 FGR FUT7 GIMAP1 GMFG GNLY GPR132 GPR65 HCLS1 HCST IKZF1 IL10RA IL12RB1 IL16 IL2RG INPP5D
ITGAL ITGAM ITGAX ITGB2 JAK3 JAML LAIR1 LAPTM5 LCP2 LILRB2 LSP1 LST1 LTB LY9 MYO1F MYO1G NCF1 NCF1B NCF1C NCF4 NCKAP1L NKG7 P2RY8 PARVG PIK3R5
PLCB2 PLEK PSTPIP1 PTPN7 PTPRC PYHIN1 RASAL3 RCSD1 S1PR4 SASH3 SELL SELPLG SLA SLAMF1 SLAMF6 SNX20 TAGAP TASL TBC1D10C TIPE2 TMC8 TNFSF8 TRAF3IP3 TSPAN32 TYROBP
WAS

Gene set: Pyogenic arthritis-pyoderma gangrenosum-acne syndrome ORPHA:69126
